Organism: Homo sapiens
Source: miEAA, GO Annotations indirect mature

microRNAs (919):
hsa-let-7b-5p, hsa-let-7d-5p, hsa-let-7f-2-3p, hsa-miR-1-3p, hsa-miR-1-5p, hsa-miR-100-3p, hsa-miR-101-3p, hsa-miR-101-5p, hsa-miR-103a-3p, hsa-miR-106a-3p, hsa-miR-106a-5p, hsa-miR-106b-5p, hsa-miR-107, hsa-miR-10a-5p, hsa-miR-10b-5p, hsa-miR-1180-3p, hsa-miR-1183, hsa-miR-1185-1-3p, hsa-miR-1185-2-3p, hsa-miR-1200, hsa-miR-1203, hsa-miR-1206, hsa-miR-1207-5p, hsa-miR-122-5p, hsa-miR-1225-3p,
hsa-miR-1229-3p, hsa-miR-1234-3p, hsa-miR-1236-3p, hsa-miR-124-3p, hsa-miR-1246, hsa-miR-1249-5p, hsa-miR-1250-3p, hsa-miR-1252-3p, hsa-miR-1252-5p, hsa-miR-1253, hsa-miR-125a-3p, hsa-miR-125a-5p, hsa-miR-125b-5p, hsa-miR-126-3p, hsa-miR-126-5p, hsa-miR-1265, hsa-miR-1266-3p, hsa-miR-127-5p, hsa-miR-1271-5p, hsa-miR-1272, hsa-miR-1275, hsa-miR-1277-5p, hsa-miR-128-3p, hsa-miR-1285-3p, hsa-miR-1287-5p,
hsa-miR-129-5p, hsa-miR-1292-3p, hsa-miR-1293, hsa-miR-1294, hsa-miR-1295b-3p, hsa-miR-1295b-5p, hsa-miR-1297, hsa-miR-1298-5p, hsa-miR-1301-3p, hsa-miR-1301-5p, hsa-miR-1304-3p, hsa-miR-1305, hsa-miR-1307-3p, hsa-miR-130a-3p, hsa-miR-130b-3p, hsa-miR-130b-5p, hsa-miR-1321, hsa-miR-1322, hsa-miR-1324, hsa-miR-133a-3p, hsa-miR-133b, hsa-miR-134-5p, hsa-miR-1343-3p, hsa-miR-135a-5p, hsa-miR-135b-3p,
hsa-miR-135b-5p, hsa-miR-138-5p, hsa-miR-139-3p, hsa-miR-140-5p, hsa-miR-141-3p, hsa-miR-141-5p, hsa-miR-142-3p, hsa-miR-143-5p, hsa-miR-145-5p, hsa-miR-1468-3p, hsa-miR-146a-3p, hsa-miR-1470, hsa-miR-147a, hsa-miR-148b-5p, hsa-miR-149-3p, hsa-miR-150-5p, hsa-miR-153-5p, hsa-miR-154-5p, hsa-miR-155-3p, hsa-miR-155-5p, hsa-miR-15a-3p, hsa-miR-15a-5p, hsa-miR-15b-5p, hsa-miR-16-1-3p, hsa-miR-16-2-3p,
hsa-miR-16-5p, hsa-miR-17-5p, hsa-miR-181a-2-3p, hsa-miR-181a-5p, hsa-miR-181b-5p, hsa-miR-181c-5p, hsa-miR-1825, hsa-miR-1827, hsa-miR-183-5p, hsa-miR-184, hsa-miR-185-5p, hsa-miR-186-3p, hsa-miR-186-5p, hsa-miR-18a-3p, hsa-miR-18a-5p, hsa-miR-1908-5p, hsa-miR-1909-3p, hsa-miR-1909-5p, hsa-miR-190a-3p, hsa-miR-1911-3p, hsa-miR-1912-3p, hsa-miR-1913, hsa-miR-1914-3p, hsa-miR-1915-3p, hsa-miR-1915-5p,
hsa-miR-192-3p, hsa-miR-192-5p, hsa-miR-193a-5p, hsa-miR-193b-3p, hsa-miR-193b-5p, hsa-miR-194-3p, hsa-miR-195-3p, hsa-miR-195-5p, hsa-miR-196a-3p, hsa-miR-196a-5p, hsa-miR-196b-5p, hsa-miR-197-3p, hsa-miR-1972, hsa-miR-199a-3p, hsa-miR-199a-5p, hsa-miR-199b-5p, hsa-miR-19a-3p, hsa-miR-19b-1-5p, hsa-miR-19b-3p, hsa-miR-200a-3p, hsa-miR-200b-3p, hsa-miR-200c-3p, hsa-miR-202-5p, hsa-miR-203a-3p, hsa-miR-204-5p,
hsa-miR-205-3p, hsa-miR-205-5p, hsa-miR-2053, hsa-miR-2054, hsa-miR-206, hsa-miR-20a-3p, hsa-miR-20a-5p, hsa-miR-20b-5p, hsa-miR-21-5p, hsa-miR-211-3p, hsa-miR-2110, hsa-miR-2115-3p, hsa-miR-2116-3p, hsa-miR-2117, hsa-miR-212-3p, hsa-miR-212-5p, hsa-miR-214-5p, hsa-miR-215-5p, hsa-miR-216a-3p, hsa-miR-218-5p, hsa-miR-219a-2-3p, hsa-miR-219b-3p, hsa-miR-222-5p, hsa-miR-224-3p, hsa-miR-2276-5p,
hsa-miR-24-3p, hsa-miR-2467-3p, hsa-miR-2467-5p, hsa-miR-25-3p, hsa-miR-2681-3p, hsa-miR-2682-5p, hsa-miR-26a-5p, hsa-miR-26b-5p, hsa-miR-27a-3p, hsa-miR-27b-3p, hsa-miR-27b-5p, hsa-miR-28-5p, hsa-miR-296-5p, hsa-miR-297, hsa-miR-299-3p, hsa-miR-29a-3p, hsa-miR-29b-3p, hsa-miR-29c-3p, hsa-miR-29c-5p, hsa-miR-301a-3p, hsa-miR-301a-5p, hsa-miR-301b-3p, hsa-miR-301b-5p, hsa-miR-302a-3p, hsa-miR-302b-3p,
hsa-miR-302b-5p, hsa-miR-302c-3p, hsa-miR-302d-3p, hsa-miR-302d-5p, hsa-miR-302e, hsa-miR-302f, hsa-miR-3074-5p, hsa-miR-30a-5p, hsa-miR-30b-5p, hsa-miR-30c-1-3p, hsa-miR-30c-2-3p, hsa-miR-31-3p, hsa-miR-31-5p, hsa-miR-3121-5p, hsa-miR-3125, hsa-miR-3126-5p, hsa-miR-3133, hsa-miR-3134, hsa-miR-3135b, hsa-miR-3148, hsa-miR-3149, hsa-miR-3150a-3p, hsa-miR-3150b-3p, hsa-miR-3156-3p, hsa-miR-3159,
hsa-miR-3161, hsa-miR-3163, hsa-miR-3170, hsa-miR-3173-3p, hsa-miR-3174, hsa-miR-3175, hsa-miR-3176, hsa-miR-3179, hsa-miR-3180-5p, hsa-miR-3183, hsa-miR-3184-5p, hsa-miR-3185, hsa-miR-3187-3p, hsa-miR-3187-5p, hsa-miR-3188, hsa-miR-3189-5p, hsa-miR-3190-3p, hsa-miR-3191-3p, hsa-miR-32-5p, hsa-miR-3202, hsa-miR-320a-3p, hsa-miR-320c, hsa-miR-323a-3p, hsa-miR-324-3p, hsa-miR-324-5p,
hsa-miR-328-5p, hsa-miR-329-3p, hsa-miR-330-3p, hsa-miR-331-5p, hsa-miR-335-3p, hsa-miR-335-5p, hsa-miR-337-3p, hsa-miR-338-3p, hsa-miR-339-5p, hsa-miR-33a-3p, hsa-miR-33a-5p, hsa-miR-33b-5p, hsa-miR-340-3p, hsa-miR-340-5p, hsa-miR-345-3p, hsa-miR-346, hsa-miR-34a-5p, hsa-miR-34b-3p, hsa-miR-34b-5p, hsa-miR-3606-3p, hsa-miR-3606-5p, hsa-miR-3609, hsa-miR-361-5p, hsa-miR-3611, hsa-miR-3613-3p,
hsa-miR-3616-3p, hsa-miR-3617-5p, hsa-miR-362-3p, hsa-miR-362-5p, hsa-miR-3620-3p, hsa-miR-3622a-3p, hsa-miR-3622b-3p, hsa-miR-3622b-5p, hsa-miR-363-3p, hsa-miR-363-5p, hsa-miR-3646, hsa-miR-3662, hsa-miR-3663-5p, hsa-miR-3664-5p, hsa-miR-3666, hsa-miR-3667-3p, hsa-miR-3668, hsa-miR-367-3p, hsa-miR-3672, hsa-miR-3674, hsa-miR-3681-3p, hsa-miR-3682-5p, hsa-miR-3685, hsa-miR-3688-3p, hsa-miR-3688-5p,
hsa-miR-369-3p, hsa-miR-370-3p, hsa-miR-3714, hsa-miR-371a-5p, hsa-miR-371b-5p, hsa-miR-372-3p, hsa-miR-372-5p, hsa-miR-373-3p, hsa-miR-373-5p, hsa-miR-374a-5p, hsa-miR-374b-3p, hsa-miR-374b-5p, hsa-miR-374c-3p, hsa-miR-375-3p, hsa-miR-377-5p, hsa-miR-378a-3p, hsa-miR-378a-5p, hsa-miR-382-3p, hsa-miR-383-3p, hsa-miR-383-5p, hsa-miR-384, hsa-miR-3910, hsa-miR-3914, hsa-miR-3916, hsa-miR-3921,
hsa-miR-3924, hsa-miR-3925-5p, hsa-miR-3927-3p, hsa-miR-3929, hsa-miR-3940-5p, hsa-miR-3941, hsa-miR-3944-5p, hsa-miR-3975, hsa-miR-3977, hsa-miR-410-3p, hsa-miR-411-5p, hsa-miR-423-3p, hsa-miR-423-5p, hsa-miR-424-3p, hsa-miR-424-5p, hsa-miR-425-3p, hsa-miR-4252, hsa-miR-4253, hsa-miR-4255, hsa-miR-4256, hsa-miR-4258, hsa-miR-4263, hsa-miR-4265, hsa-miR-4266, hsa-miR-4270,
hsa-miR-4271, hsa-miR-4273, hsa-miR-4279, hsa-miR-4281, hsa-miR-4283, hsa-miR-4284, hsa-miR-4286, hsa-miR-4287, hsa-miR-4289, hsa-miR-429, hsa-miR-4291, hsa-miR-4293, hsa-miR-4295, hsa-miR-4296, hsa-miR-4301, hsa-miR-4302, hsa-miR-4306, hsa-miR-4307, hsa-miR-4310, hsa-miR-4318, hsa-miR-4319, hsa-miR-4320, hsa-miR-4322, hsa-miR-4323, hsa-miR-4324,
hsa-miR-4325, hsa-miR-4421, hsa-miR-4428, hsa-miR-4433a-3p, hsa-miR-4433a-5p, hsa-miR-4433b-5p, hsa-miR-4434, hsa-miR-4436a, hsa-miR-4436b-3p, hsa-miR-4438, hsa-miR-4441, hsa-miR-4445-3p, hsa-miR-4446-5p, hsa-miR-4450, hsa-miR-4465, hsa-miR-4468, hsa-miR-4469, hsa-miR-4476, hsa-miR-4478, hsa-miR-4482-3p, hsa-miR-4483, hsa-miR-4485-5p, hsa-miR-4490, hsa-miR-4491, hsa-miR-4497,
hsa-miR-449b-3p, hsa-miR-449c-5p, hsa-miR-4507, hsa-miR-450a-2-3p, hsa-miR-450b-3p, hsa-miR-4510, hsa-miR-4516, hsa-miR-4517, hsa-miR-451b, hsa-miR-4520-2-3p, hsa-miR-4520-3p, hsa-miR-4524a-3p, hsa-miR-4524a-5p, hsa-miR-4524b-5p, hsa-miR-4525, hsa-miR-4529-3p, hsa-miR-4529-5p, hsa-miR-4530, hsa-miR-4531, hsa-miR-4534, hsa-miR-454-3p, hsa-miR-454-5p, hsa-miR-455-3p, hsa-miR-4632-5p, hsa-miR-4637,
hsa-miR-4638-5p, hsa-miR-4642, hsa-miR-4643, hsa-miR-4644, hsa-miR-4646-3p, hsa-miR-4649-3p, hsa-miR-4650-3p, hsa-miR-4653-5p, hsa-miR-4657, hsa-miR-466, hsa-miR-4662a-5p, hsa-miR-4665-5p, hsa-miR-4666b, hsa-miR-4667-3p, hsa-miR-4668-3p, hsa-miR-4668-5p, hsa-miR-4670-3p, hsa-miR-4671-3p, hsa-miR-4677-5p, hsa-miR-4678, hsa-miR-4684-3p, hsa-miR-4685-3p, hsa-miR-4685-5p, hsa-miR-4690-3p, hsa-miR-4693-5p,
hsa-miR-4695-3p, hsa-miR-4695-5p, hsa-miR-4698, hsa-miR-4699-5p, hsa-miR-4707-3p, hsa-miR-4710, hsa-miR-4713-3p, hsa-miR-4714-5p, hsa-miR-4716-3p, hsa-miR-4717-5p, hsa-miR-4719, hsa-miR-4720-3p, hsa-miR-4720-5p, hsa-miR-4721, hsa-miR-4722-5p, hsa-miR-4723-3p, hsa-miR-4723-5p, hsa-miR-4725-3p, hsa-miR-4726-3p, hsa-miR-4728-3p, hsa-miR-4728-5p, hsa-miR-4731-5p, hsa-miR-4732-3p, hsa-miR-4733-3p, hsa-miR-4735-5p,
hsa-miR-4739, hsa-miR-4744, hsa-miR-4747-3p, hsa-miR-4747-5p, hsa-miR-4750-3p, hsa-miR-4752, hsa-miR-4753-3p, hsa-miR-4755-3p, hsa-miR-4755-5p, hsa-miR-4756-5p, hsa-miR-4757-5p, hsa-miR-4758-3p, hsa-miR-4760-5p, hsa-miR-4761-3p, hsa-miR-4763-3p, hsa-miR-4764-5p, hsa-miR-4766-5p, hsa-miR-4768-3p, hsa-miR-4772-3p, hsa-miR-4772-5p, hsa-miR-4773, hsa-miR-4774-5p, hsa-miR-4775, hsa-miR-4779, hsa-miR-4784,
hsa-miR-4786-3p, hsa-miR-4786-5p, hsa-miR-4787-5p, hsa-miR-4789-3p, hsa-miR-4789-5p, hsa-miR-4793-3p, hsa-miR-4794, hsa-miR-4796-3p, hsa-miR-4799-3p, hsa-miR-4800-3p, hsa-miR-4802-3p, hsa-miR-4802-5p, hsa-miR-483-5p, hsa-miR-484, hsa-miR-485-5p, hsa-miR-486-3p, hsa-miR-488-5p, hsa-miR-490-5p, hsa-miR-491-3p, hsa-miR-492, hsa-miR-493-5p, hsa-miR-495-3p, hsa-miR-497-3p, hsa-miR-497-5p, hsa-miR-498-5p,
hsa-miR-5000-3p, hsa-miR-5001-3p, hsa-miR-5002-5p, hsa-miR-5003-5p, hsa-miR-5006-3p, hsa-miR-5006-5p, hsa-miR-500b-3p, hsa-miR-500b-5p, hsa-miR-501-5p, hsa-miR-5010-5p, hsa-miR-5011-5p, hsa-miR-502-5p, hsa-miR-503-5p, hsa-miR-504-5p, hsa-miR-506-5p, hsa-miR-508-5p, hsa-miR-5088-5p, hsa-miR-5089-5p, hsa-miR-509-3p, hsa-miR-5091, hsa-miR-511-5p, hsa-miR-512-3p, hsa-miR-513a-3p, hsa-miR-513b-5p, hsa-miR-513c-3p,
hsa-miR-513c-5p, hsa-miR-514a-3p, hsa-miR-514a-5p, hsa-miR-514b-3p, hsa-miR-514b-5p, hsa-miR-5189-5p, hsa-miR-5191, hsa-miR-5193, hsa-miR-5194, hsa-miR-5196-5p, hsa-miR-5197-5p, hsa-miR-519a-3p, hsa-miR-519b-3p, hsa-miR-519c-3p, hsa-miR-519d-3p, hsa-miR-520a-3p, hsa-miR-520b-3p, hsa-miR-520c-3p, hsa-miR-520d-3p, hsa-miR-520e-3p, hsa-miR-520g-3p, hsa-miR-520h, hsa-miR-522-3p, hsa-miR-526b-3p, hsa-miR-526b-5p,
hsa-miR-532-3p, hsa-miR-539-5p, hsa-miR-542-3p, hsa-miR-542-5p, hsa-miR-544b, hsa-miR-548aa, hsa-miR-548ae-3p, hsa-miR-548ah-3p, hsa-miR-548ah-5p, hsa-miR-548aj-3p, hsa-miR-548aj-5p, hsa-miR-548al, hsa-miR-548am-3p, hsa-miR-548ao-5p, hsa-miR-548ap-3p, hsa-miR-548aq-3p, hsa-miR-548as-3p, hsa-miR-548at-3p, hsa-miR-548at-5p, hsa-miR-548aw, hsa-miR-548ax, hsa-miR-548ay-3p, hsa-miR-548az-5p, hsa-miR-548b-3p, hsa-miR-548c-3p,
hsa-miR-548e-5p, hsa-miR-548f-5p, hsa-miR-548g-5p, hsa-miR-548j-3p, hsa-miR-548m, hsa-miR-548n, hsa-miR-548t-3p, hsa-miR-548t-5p, hsa-miR-548u, hsa-miR-548x-3p, hsa-miR-548x-5p, hsa-miR-556-3p, hsa-miR-5580-3p, hsa-miR-5580-5p, hsa-miR-5581-3p, hsa-miR-5582-3p, hsa-miR-5585-5p, hsa-miR-5588-5p, hsa-miR-5589-3p, hsa-miR-5589-5p, hsa-miR-561-3p, hsa-miR-564, hsa-miR-567, hsa-miR-568, hsa-miR-5681b,
hsa-miR-5682, hsa-miR-5683, hsa-miR-5685, hsa-miR-5688, hsa-miR-5692a, hsa-miR-5692b, hsa-miR-5692c, hsa-miR-5693, hsa-miR-5694, hsa-miR-5698, hsa-miR-5699-3p, hsa-miR-5699-5p, hsa-miR-570-3p, hsa-miR-5701, hsa-miR-5703, hsa-miR-5704, hsa-miR-576-5p, hsa-miR-577, hsa-miR-580-5p, hsa-miR-589-3p, hsa-miR-590-3p, hsa-miR-593-5p, hsa-miR-598-5p, hsa-miR-599, hsa-miR-603,
hsa-miR-605-5p, hsa-miR-6076, hsa-miR-6077, hsa-miR-6078, hsa-miR-6085, hsa-miR-6086, hsa-miR-610, hsa-miR-612, hsa-miR-6124, hsa-miR-6127, hsa-miR-6129, hsa-miR-613, hsa-miR-6130, hsa-miR-6131, hsa-miR-6133, hsa-miR-615-3p, hsa-miR-616-5p, hsa-miR-619-5p, hsa-miR-623, hsa-miR-624-3p, hsa-miR-625-5p, hsa-miR-629-5p, hsa-miR-633, hsa-miR-638, hsa-miR-641,
hsa-miR-642a-5p, hsa-miR-644a, hsa-miR-646, hsa-miR-6499-3p, hsa-miR-6502-5p, hsa-miR-6506-5p, hsa-miR-6507-3p, hsa-miR-6507-5p, hsa-miR-6509-3p, hsa-miR-6509-5p, hsa-miR-651-5p, hsa-miR-6511a-3p, hsa-miR-6511b-3p, hsa-miR-6512-3p, hsa-miR-6513-3p, hsa-miR-6514-3p, hsa-miR-6515-5p, hsa-miR-6516-3p, hsa-miR-6516-5p, hsa-miR-652-3p, hsa-miR-653-3p, hsa-miR-655-5p, hsa-miR-656-3p, hsa-miR-660-3p, hsa-miR-661,
hsa-miR-663a, hsa-miR-664a-5p, hsa-miR-665, hsa-miR-670-3p, hsa-miR-670-5p, hsa-miR-6716-5p, hsa-miR-6717-5p, hsa-miR-6720-5p, hsa-miR-6721-5p, hsa-miR-6722-3p, hsa-miR-6728-3p, hsa-miR-6731-5p, hsa-miR-6734-3p, hsa-miR-6734-5p, hsa-miR-6735-3p, hsa-miR-6735-5p, hsa-miR-6738-5p, hsa-miR-6739-3p, hsa-miR-6740-3p, hsa-miR-6740-5p, hsa-miR-6741-3p, hsa-miR-6742-3p, hsa-miR-6744-3p, hsa-miR-6745, hsa-miR-6746-5p,
hsa-miR-6748-3p, hsa-miR-6748-5p, hsa-miR-6749-3p, hsa-miR-6754-5p, hsa-miR-6756-5p, hsa-miR-6757-3p, hsa-miR-6757-5p, hsa-miR-6758-5p, hsa-miR-6759-5p, hsa-miR-676-5p, hsa-miR-6760-5p, hsa-miR-6761-5p, hsa-miR-6762-5p, hsa-miR-6763-5p, hsa-miR-6764-5p, hsa-miR-6766-5p, hsa-miR-6769a-5p, hsa-miR-6769b-3p, hsa-miR-6769b-5p, hsa-miR-6770-5p, hsa-miR-6771-3p, hsa-miR-6771-5p, hsa-miR-6777-3p, hsa-miR-6778-3p, hsa-miR-6780b-5p,
hsa-miR-6781-5p, hsa-miR-6783-3p, hsa-miR-6783-5p, hsa-miR-6784-3p, hsa-miR-6785-5p, hsa-miR-6787-3p, hsa-miR-6788-5p, hsa-miR-6789-3p, hsa-miR-6790-3p, hsa-miR-6791-3p, hsa-miR-6793-5p, hsa-miR-6794-5p, hsa-miR-6795-5p, hsa-miR-6797-3p, hsa-miR-6797-5p, hsa-miR-6798-5p, hsa-miR-6800-3p, hsa-miR-6805-5p, hsa-miR-6808-5p, hsa-miR-6809-5p, hsa-miR-6810-5p, hsa-miR-6811-3p, hsa-miR-6813-5p, hsa-miR-6817-3p, hsa-miR-6818-3p,
hsa-miR-6821-3p, hsa-miR-6822-3p, hsa-miR-6824-5p, hsa-miR-6827-3p, hsa-miR-6829-3p, hsa-miR-6831-5p, hsa-miR-6832-3p, hsa-miR-6833-5p, hsa-miR-6835-3p, hsa-miR-6836-3p, hsa-miR-6837-5p, hsa-miR-6838-3p, hsa-miR-6838-5p, hsa-miR-6839-3p, hsa-miR-6840-3p, hsa-miR-6841-3p, hsa-miR-6843-3p, hsa-miR-6845-3p, hsa-miR-6845-5p, hsa-miR-6847-3p, hsa-miR-6848-3p, hsa-miR-6849-3p, hsa-miR-6852-5p, hsa-miR-6855-5p, hsa-miR-6856-5p,
hsa-miR-6857-5p, hsa-miR-6859-5p, hsa-miR-6860, hsa-miR-6861-5p, hsa-miR-6862-3p, hsa-miR-6862-5p, hsa-miR-6864-3p, hsa-miR-6864-5p, hsa-miR-6865-3p, hsa-miR-6866-5p, hsa-miR-6867-3p, hsa-miR-6869-3p, hsa-miR-6870-3p, hsa-miR-6870-5p, hsa-miR-6871-3p, hsa-miR-6871-5p, hsa-miR-6873-3p, hsa-miR-6873-5p, hsa-miR-6875-5p, hsa-miR-6876-5p, hsa-miR-6877-5p, hsa-miR-6878-3p, hsa-miR-6878-5p, hsa-miR-6879-5p, hsa-miR-6882-3p,
hsa-miR-6883-3p, hsa-miR-6883-5p, hsa-miR-6884-5p, hsa-miR-6885-5p, hsa-miR-6887-5p, hsa-miR-6888-5p, hsa-miR-6890-3p, hsa-miR-6890-5p, hsa-miR-6891-5p, hsa-miR-6892-3p, hsa-miR-6893-5p, hsa-miR-6894-5p, hsa-miR-7-1-3p, hsa-miR-7-2-3p, hsa-miR-7-5p, hsa-miR-7106-3p, hsa-miR-7107-5p, hsa-miR-7109-5p, hsa-miR-7110-3p, hsa-miR-7111-3p, hsa-miR-7111-5p, hsa-miR-7113-3p, hsa-miR-7151-3p, hsa-miR-7152-5p, hsa-miR-7154-3p,
hsa-miR-7154-5p, hsa-miR-7156-3p, hsa-miR-7156-5p, hsa-miR-7157-5p, hsa-miR-7159-3p, hsa-miR-7160-5p, hsa-miR-7161-5p, hsa-miR-7162-3p, hsa-miR-718, hsa-miR-744-3p, hsa-miR-744-5p, hsa-miR-7515, hsa-miR-765, hsa-miR-766-3p, hsa-miR-766-5p, hsa-miR-769-3p, hsa-miR-7703, hsa-miR-7704, hsa-miR-7843-3p, hsa-miR-7843-5p, hsa-miR-7845-5p, hsa-miR-7847-3p, hsa-miR-7849-3p, hsa-miR-7850-5p, hsa-miR-7852-3p,
hsa-miR-7854-3p, hsa-miR-7855-5p, hsa-miR-7977, hsa-miR-8055, hsa-miR-8060, hsa-miR-8061, hsa-miR-8063, hsa-miR-8069, hsa-miR-8081, hsa-miR-8082, hsa-miR-8083, hsa-miR-8085, hsa-miR-8087, hsa-miR-8089, hsa-miR-8485, hsa-miR-875-3p, hsa-miR-877-3p, hsa-miR-877-5p, hsa-miR-885-5p, hsa-miR-888-5p, hsa-miR-889-5p, hsa-miR-891a-3p, hsa-miR-891a-5p, hsa-miR-891b, hsa-miR-892a,
hsa-miR-892b, hsa-miR-9-5p, hsa-miR-921, hsa-miR-922, hsa-miR-92a-3p, hsa-miR-92b-3p, hsa-miR-92b-5p, hsa-miR-93-3p, hsa-miR-93-5p, hsa-miR-935, hsa-miR-939-3p, hsa-miR-940, hsa-miR-942-3p, hsa-miR-943, hsa-miR-944, hsa-miR-95-5p, hsa-miR-96-3p, hsa-miR-96-5p, hsa-miR-98-5p

microRNA set: epithelial cell differentiation (GO:0030855)
